Hypoxia-inducible factor 2 alpha (HIF-2A)
Therapeutic Target Database, successful target

Gene: EPAS1
Synonyms: bHLHe73; PASD2; PAS domain-containing protein 2; Member of PAS protein 2; MOP2; Hypoxia-inducible factor 2-alpha; HLF; HIF2A; HIF2-alpha; HIF-2-alpha; HIF-1-alpha-like factor; Endothelial PAS domain-containing protein 1; EPAS-1; Class E basic helix-loop-helix protein 73; Basic-helix-loop-helix-PAS protein MOP2
Function: Heterodimerizes with ARNT; heterodimer binds to core DNA sequence 5'-TACGTG-3' within the hypoxia response element (HRE) of target gene promoters. Regulates the vascular endothelial growth factor (VEGF) expression and seems to be implicated in the development of blood vessels and the tubular system of lung. May also play a role in the formation of the endothelium that gives rise to the blood brain barrier. Potent activator of the Tie-2 tyrosine kinase expression. Activation requires recruitment of transcriptional coactivators such as CREBBP and probably EP300. Interaction with redox regulatory protein APEX seems to activate CTAD. Transcription factor involved in the induction of oxygen regulated genes.

Drugs by highest clinical status
Approved: Belzutifan (inhibitor)
Phase 2: PT2385 (inhibitor)
